Organism: Homo sapiens
Source: Enrichr library DisGeNET
Set type: genes associated with a disease
Resource: https://www.disgenet.org

Genes (9):
- MT-ATP6 (mitochondrially encoded ATP synthase 6)
- PRPH2 (peripherin 2)
- ERCC8 (ERCC excision repair 8, CSA ubiquitin ligase complex subunit)
- ELOVL4 (ELOVL fatty acid elongase 4)
- ABCA4 (ATP binding cassette subfamily A member 4)
- CTNS (cystinosin, lysosomal cystine transporter)
- CACNA2D4 (calcium voltage-gated channel auxiliary subunit alpha2delta 4)
- CNGB3 (cyclic nucleotide gated channel subunit beta 3)
- PROM1 (prominin 1)

Gene set: Retinal pigment epithelial mottling
